Organism: Drosophila melanogaster
Source: Alliance of Genome Resources disease annotations
Evidence codes: IEA electronic annotation

Associated genes (1):
- unc-13 (unc-13): implicated via orthology, IEA based on UNC13A (Hsa)

Disease: intellectual developmental disorder with seizures and dysmorphic facies
An autosomal dominant intellectual developmental disorder characterized by mildly impaired intellectual development, learning difficulties, and early-onset seizures that are well controlled by medication that has material basis in heterozygous mutation in the UNC13A gene on chromosome 19p13.
Identifier: DOID:0061254
Parent terms: is a autosomal dominant intellectual developmental disorder
